# positive regulation of DNA replication initiation

Organism: Saccharomyces cerevisiae S288C
Source: Gene Ontology annotations
Aspect: biological process
Evidence codes: IEA electronic annotation; IGI genetic interaction; IMP mutant phenotype

Any process that activates or increases the frequency, rate or extent of DNA replication initiation involved in mitotic DNA replication.

Genes annotated directly (3):
- DBF4 (protein serine/threonine kinase activating protein DBF4): involved in, IGI with MCM2 PMID:9407029
- FKH1 (forkhead family transcription factor FKH1): involved in, IMP PMID:26728715; IEA
- FKH2 (forkhead family transcription factor FKH2): involved in, IMP PMID:26728715; IEA

Identifier: GO:1903468
Synonyms: positive regulation of DNA replication initiation involved in mitotic cell cycle DNA replication; up regulation of DNA replication initiation involved in mitotic cell cycle DNA replication; up regulation of DNA replication initiation involved in mitotic DNA replication; up-regulation of DNA replication initiation involved in mitotic cell cycle DNA replication; up-regulation of DNA replication initiation involved in mitotic DNA replication; upregulation of DNA replication initiation involved in mitotic cell cycle DNA replication
Parent terms: is a positive regulation of DNA-templated DNA replication initiation; is a positive regulation of mitotic cell cycle DNA replication; is a regulation of mitotic DNA replication initiation
Regulates: positively regulates mitotic DNA replication initiation
